rno-miR-196b-3p
Rattus norvegicus, miRDB v6.0

Method: targets predicted by MirTarget, scored from 50 to 100; a score above 80 is most likely real

Predicted targets, score 80 to 90 (4):
Dctd Slc7a15 Smg7 Ubxn10

Predicted targets, score 90 to 100 (1):
Serpine2
